# regulation of translation in response to endoplasmic reticulum stress

Organism: Rattus norvegicus
Source: Gene Ontology annotations
Aspect: biological process
Evidence codes: IEA electronic annotation; ISO sequence orthology

Modulation of the frequency, rate or extent of translation as a result of endoplasmic reticulum stress.

Genes annotated directly (2):
- Ppp1r15a (protein phosphatase 1, regulatory subunit 15A): involved in, ISO
- Eif2s1 (eukaryotic translation initiation factor 2 subunit alpha): involved in, IEA; ISO

Further genes annotated to more specific terms (8):
Ddx3x, Dnajc3, Eif2ak3, Eif4g1, Map3k20, Nck1, Nck2, Sesn2

Identifier: GO:0036490
Synonyms: regulation of translation in response to ER stress
Parent terms: is a regulation of translation in response to stress; part of response to endoplasmic reticulum stress
Child terms with annotated genes: regulation of translation initiation in response to endoplasmic reticulum stress (4); positive regulation of translation in response to endoplasmic reticulum stress (5); negative regulation of translation in response to endoplasmic reticulum stress (4)
